Organism: Homo sapiens
Source: Harmonizome dataset GO Biological Process Annotations 2015
Set type: biological process

Genes (112):
- A4GNT (alpha-1,4-N-acetylglucosaminyltransferase)
- ACVRL1 (activin A receptor like type 1)
- AIMP1 (aminoacyl tRNA synthetase complex interacting multifunctional protein 1)
- APC (APC regulator of Wnt signaling pathway)
- APOE (apolipoprotein E)
- APOH (apolipoprotein H)
- ATP5F1A (ATP synthase F1 subunit alpha)
- ATP5IF1 (ATP synthase inhibitory factor subunit 1)
- BMP4 (bone morphogenetic protein 4)
- BRCA2 (BRCA2 DNA repair associated)
- CASK (calcium/calmodulin dependent serine protein kinase)
- CAV1 (caveolin 1)
- CAV2 (caveolin 2)
- CD109 (CD109 molecule)
- CDC73 (cell division cycle 73)
- CDH1 (cadherin 1)
- CDK6 (cyclin dependent kinase 6)
- CDKN1B (cyclin dependent kinase inhibitor 1B)
- CDKN1C (cyclin dependent kinase inhibitor 1C)
- CDKN2B (cyclin dependent kinase inhibitor 2B)
- CNMD (chondromodulin)
- CPB2 (carboxypeptidase B2)
- CTSV (cathepsin V)
- DAB2IP (DAB2 interacting protein)
- DLG1 (discs large MAGUK scaffold protein 1)
- DLL4 (delta like canonical Notch ligand 4)
- EAF2 (ELL associated factor 2)
- EFNB2 (ephrin B2)
- EREG (epiregulin)
- ESR2 (estrogen receptor 2)
- ETV4 (ETS variant transcription factor 4)
- FBXW7 (F-box and WD repeat domain containing 7)
- FGFR2 (fibroblast growth factor receptor 2)
- FGFR3 (fibroblast growth factor receptor 3)
- GAS1 (growth arrest specific 1)
- GATA3 (GATA binding protein 3)
- GDF2 (growth differentiation factor 2)
- GDF5 (growth differentiation factor 5)
- GHRL (ghrelin and obestatin prepropeptide)
- GJA1 (gap junction protein alpha 1)
- GPC3 (glypican 3)
- HPN (hepsin)
- IFT122 (intraflagellar transport 122)
- IFT172 (intraflagellar transport 172)
- IFT52 (intraflagellar transport 52)
- IFT57 (intraflagellar transport 57)
- IFT74 (intraflagellar transport 74)
- IFT80 (intraflagellar transport 80)
- IFT88 (intraflagellar transport 88)
- IL26 (interleukin 26)
- INTU (inturned planar cell polarity protein)
- KDF1 (keratinocyte differentiation factor 1)
- KLF9 (KLF transcription factor 9)
- KRIT1 (KRIT1 ankyrin repeat containing)
- LIMS2 (LIM zinc finger domain containing 2)
- LRP6 (LDL receptor related protein 6)
- MAGED1 (MAGE family member D1)
- MARVELD3 (MARVEL domain containing 3)
- MCC (MCC regulator of Wnt signaling pathway)
- MED1 (mediator complex subunit 1)
- MEF2C (myocyte enhancer factor 2C)
- MTSS1 (MTSS I-BAR domain containing 1)
- NF1 (neurofibromin 1)
- NFIB (nuclear factor I B)
- NKX2-8 (NK2 homeobox 8)
- NKX3-1 (NK3 homeobox 1)
- NR2F2 (nuclear receptor subfamily 2 group F member 2)
- PAX6 (paired box 6)
- PBLD (phenazine biosynthesis like protein domain containing)
- PDCD10 (programmed cell death 10)
- PEX2 (peroxisomal biogenesis factor 2)
- PHB2 (prohibitin 2)
- PLA2G2A (phospholipase A2 group IIA)
- PPARD (peroxisome proliferator activated receptor delta)
- PTCH1 (patched 1)
- PTEN (phosphatase and tensin homolog)
- PTPRK (protein tyrosine phosphatase receptor type K)
- PTPRM (protein tyrosine phosphatase receptor type M)
- RB1 (RB transcriptional corepressor 1)
- RGCC (regulator of cell cycle)
- ROBO1 (roundabout guidance receptor 1)
- RUNX3 (RUNX family transcription factor 3)
- SAV1 (salvador family WW domain containing protein 1)
- SCG2 (secretogranin II)
- SERPINF1 (serpin family F member 1)
- SFN (stratifin)
- SFRP1 (secreted frizzled related protein 1)
- SFRP2 (secreted frizzled related protein 2)
- SLURP1 (secreted LY6/PLAUR domain containing 1)
- SNAI2 (snail family transcriptional repressor 2)
- SOX2 (SRY-box transcription factor 2)
- SOX9 (SRY-box transcription factor 9)
- SPARC (secreted protein acidic and cysteine rich)
- STAT1 (signal transducer and activator of transcription 1)
- STK11 (serine/threonine kinase 11)
- STRAP (serine/threonine kinase receptor associated protein)
- SULF1 (sulfatase 1)
- TGFB1 (transforming growth factor beta 1)
- TGFB2 (transforming growth factor beta 2)
- TGFBR1 (transforming growth factor beta receptor 1)
- TGFBR3 (transforming growth factor beta receptor 3)
- THBS1 (thrombospondin 1)
- TINF2 (TERF1 interacting nuclear factor 2)
- TNMD (tenomodulin)
- TSC2 (TSC complex subunit 2)
- VASH1 (vasohibin 1)
- VDR (vitamin D receptor)
- WDR77 (WD repeat domain 77)
- WFDC1 (WAP four-disulfide core domain 1)
- WNT10B (Wnt family member 10B)
- WNT5A (Wnt family member 5A)
- XDH (xanthine dehydrogenase)

Gene set: negative regulation of epithelial cell proliferation
Any process that stops, prevents or reduces the rate or extent of epithelial cell proliferation. (Gene Ontology, GO_0050680)
Link: http://amigo.geneontology.org/amigo/term/GO:0050680
